Set: LINC00428
Species: Homo sapiens
Database: Enrichr library lncHUB lncRNA Co-Expression
Set type: genes whose expression correlates most with the named gene across public RNA-seq samples
Resource: https://amp.pharm.mssm.edu/lnchub/

Genes (100):
- AEN (apoptosis enhancing nuclease)
- ARGFX (arginine-fifty homeobox)
- ARID3B (AT-rich interaction domain 3B)
- ATAD3B (ATPase family AAA domain containing 3B)
- C19orf85 (chromosome 19 open reading frame 85)
- CDC25A (cell division cycle 25A)
- CDX4 (caudal type homeobox 4)
- CFAP95 (cilia and flagella associated protein 95)
- CRIPTO (cripto, EGF-CFC family member)
- DCAF4 (DDB1 and CUL4 associated factor 4)
- DND1 (DND microRNA-mediated repression inhibitor 1)
- DNMT3B (DNA methyltransferase 3 beta)
- DNMT3L (DNA methyltransferase 3 like)
- DPPA2 (developmental pluripotency associated 2)
- DPPA3 (developmental pluripotency associated 3)
- DPPA4 (developmental pluripotency associated 4)
- DPPA5 (developmental pluripotency associated 5)
- FBXO36 (F-box protein 36)
- FOXH1 (forkhead box H1)
- FRAT2 (FRAT regulator of Wnt signaling pathway 2)
- GBX2 (gastrulation brain homeobox 2)
- GDF3 (growth differentiation factor 3)
- GPR19 (G protein-coupled receptor 19)
- HES3 (hes family bHLH transcription factor 3)
- HESX1 (HESX homeobox 1)
- HOXB1 (homeobox B1)
- HUS1 (HUS1 checkpoint clamp component)
- HYAL4 (hyaluronidase 4)
- IGF2BP1 (insulin like growth factor 2 mRNA binding protein 1)
- JARID2 (jumonji and AT-rich interaction domain containing 2)
- KHDC1L (KH domain containing 1 like)
- KLF17 (KLF transcription factor 17)
- KLF18 (KLF transcription factor 18)
- KLRG2 (killer cell lectin like receptor G2)
- KTI12 (KTI12 chromatin associated homolog)
- L1TD1 (LINE1 type transposase domain containing 1)
- LIN28A (lin-28 RNA binding posttranscriptional regulator A)
- LIN28B (lin-28 RNA binding posttranscriptional regulator B)
- MAD2L2 (mitotic arrest deficient 2 like 2)
- MBD3L2 (methyl-CpG binding domain protein 3 like 2)
- MBD3L2B (methyl-CpG binding domain protein 3 like 2B)
- MBD3L4 (methyl-CpG binding domain protein 3 like 4)
- MBD3L5 (methyl-CpG binding domain protein 3 like 5)
- MRS2 (magnesium transporter MRS2)
- NANOG (Nanog homeobox)
- NANOGP8 (Nanog homeobox retrogene P8)
- NLRP2 (NLR family pyrin domain containing 2)
- NLRP7 (NLR family pyrin domain containing 7)
- NODAL (nodal growth differentiation factor)
- NUDT15 (nudix hydrolase 15)
- OOEP (oocyte expressed protein)
- ORC1 (origin recognition complex subunit 1)
- POU5F1 (POU class 5 homeobox 1)
- POU5F1B (POU class 5 homeobox 1B)
- PRDM14 (PR/SET domain 14)
- PRR23B (proline rich 23B)
- SALL4 (spalt like transcription factor 4)
- SEPHS1 (selenophosphate synthetase 1)
- SERPINB9 (serpin family B member 9)
- SHPK (sedoheptulokinase)
- SLC7A3 (solute carrier family 7 member 3)
- SP8 (Sp8 transcription factor)
- SPSB2 (splA/ryanodine receptor domain and SOCS box containing 2)
- TEAD4 (TEA domain transcription factor 4)
- TERF1 (telomeric repeat binding factor 1)
- TET1 (tet methylcytosine dioxygenase 1)
- TLE7 (TLE family member 7)
- TMSB15B (thymosin beta 15B)
- TNFRSF8 (TNF receptor superfamily member 8)
- TPRX1 (tetrapeptide repeat homeobox 1)
- TRIM60 (tripartite motif containing 60)
- TRIM64 (tripartite motif containing 64)
- TRIM64B (tripartite motif containing 64B)
- TRIM64C (tripartite motif containing 64C)
- TRIM71 (tripartite motif containing 71)
- TRIM75 (tripartite motif containing 75)
- TRIML2 (tripartite motif family like 2)
- UPP1 (uridine phosphorylase 1)
- USP28 (ubiquitin specific peptidase 28)
- USP44 (ubiquitin specific peptidase 44)
- UTF1 (undifferentiated embryonic cell transcription factor 1)
- VENTX (VENT homeobox)
- VSIG10 (V-set and immunoglobulin domain containing 10)
- ZFP42 (ZFP42 zinc finger protein)
- ZFP57 (ZFP57 zinc finger protein)
- ZIC3 (Zic family zinc finger 3)
- ZNF157 (zinc finger protein 157)
- ZNF398 (zinc finger protein 398)
- ZNF534 (zinc finger protein 534)
- ZNF589 (zinc finger protein 589)
- ZNF600 (zinc finger protein 600)
- ZNF676 (zinc finger protein 676)
- ZNF716 (zinc finger protein 716)
- ZNF723 (zinc finger protein 723)
- ZNF729 (zinc finger protein 729)
- ZNF878 (zinc finger protein 878)
- ZSCAN10 (zinc finger and SCAN domain containing 10)
- ZSCAN2 (zinc finger and SCAN domain containing 2)
- ZSWIM3 (zinc finger SWIM-type containing 3)
- ZYG11A (zyg-11 family member A, cell cycle regulator)
